# positive regulation of glucose import (GO:0046326)

Organism: Rattus norvegicus
Source: miEAA, GO Annotations indirect mature

microRNAs (14):
- rno-miR-320-3p
- rno-miR-139-5p
- rno-miR-133b-3p
- rno-miR-1-3p
- rno-miR-212-3p
- rno-miR-132-3p
- rno-miR-24-3p
- rno-miR-350
- rno-miR-133a-3p
- rno-miR-206-3p
- rno-miR-335
- rno-miR-290
- rno-miR-29a-3p
- rno-miR-30a-5p
